# DEFEROXAMINE

Organism: Homo sapiens
Source: Harmonizome dataset DGIdb Drug Targets 2026
Set type: drug
Association: protein-drug associations by data aggregation and curation
Measurement: association by data aggregation

Genes (15):
- UBE2D1 (ubiquitin conjugating enzyme E2 D1)
- NEUROD1 (neuronal differentiation 1)
- GTF2E1 (general transcription factor IIE subunit 1)
- CXCL2 (C-X-C motif chemokine ligand 2)
- WT1 (WT1 transcription factor)
- EDN1 (endothelin 1)
- MMP12 (matrix metallopeptidase 12)
- GAPDH (glyceraldehyde-3-phosphate dehydrogenase)
- DDIT3 (DNA damage inducible transcript 3)
- TGM2 (transglutaminase 2)
- HSPA4 (heat shock protein family A (Hsp70) member 4)
- MMP2 (matrix metallopeptidase 2)
- HIF1A (hypoxia inducible factor 1 subunit alpha)
- ABCB1 (ATP binding cassette subfamily B member 1)
- NFE2L2 (NFE2 like bZIP transcription factor 2)

Link: https://dgidb.org/results?searchType=drug&searchTerms=DEFEROXAMINE
